Organism: Macaca mulatta
Source: Gene Ontology annotations
Aspect: cellular component
Evidence codes: IBA biological aspect of ancestor; IEA electronic annotation

Genes annotated directly: part of, IEA (162):
A0A5F7ZAM7 AATF AJUBA ALX4 ANKRD1 ARNT ARNT2 ASCC1 ASCL3 ASCL4 ASCL5 ATF1 ATF4 ATF5 BARX2 BEX1 BMAL1 BMAL2 BORCS8 BSX CDK4 CLOCK CREB1 CREG1 CRX
CTNNB1 DMBX1 E2F1 E2F2 E2F3 E2F4 E2F5 E2F6 E2F7 E2F8 ESR1 FIGLA FLYWCH1 FOS FOXE3 FOXF2 FOXH1 FOXP1 FOXP2 FOXP3 FOXP4 GATA1 GATA2 GATA6 GCM1
GFI1B GSC HAND2 HAX1 HCLS1 HDAC1 HDAC9 HELT HES6 HNF1A HNF1B HOXA10 HOXA11 HOXA9 HOXB13 HOXD12 KAT5 KLF4 LBX1 LEF1 LHX1 LHX3 LMO2 LOC713490 MAFB
MED27 MED7 MEF2A MEIS1 MGA MLXIPL MSX1 MTA2 MYOD1 NAA15 NCOA1 NCOA2 NFYB NFYC NKX2-1 NPAS2 NR1I2 NR2E3 NR6A1 ONECUT3 PARP1 PBX1 PBX2 PBX3 PBXIP1
PDLIM1 PITX1 PITX2 PKNOX1 POU2F3 POU3F1 POU3F2 POU4F2 PRKDC PTF1A PUS1 RARA RARG RB1 RBPJ RBPJL RELA RFX3 RXRA SATB2 SCX SMAD1 SMAD2 SMAD3 SMAD4
SMAD5 SMAD6 SMAD7 SMAD9 SNAI3 SNF8 SOX15 SOX17 SOX18 SOX4 SOX8 SOX9 SPI1 SSBP3 STAT3 TAF1 TAF4 TAF4B TAF7 TAL1 TBX2 TBX5 TCF21 TFAP2D TFDP1
TFDP2 TFDP3 TFEB TP53 TP63 TP73 USF1 WWTR1 XRCC6 YAP1 ZFHX3 ZFPM1

Genes annotated directly: part of, IBA; IEA (18):
- SIX1 (SIX homeobox 1)
- SKOR1 (SKI family transcriptional corepressor 1)
- DACH1
- TEAD2
- TCF3
- YY1
- NFATC2 (nuclear factor of activated T cells 2)
- ATF7IP
- LDB1 (LIM domain binding 1)
- NPAS4 (neuronal PAS domain protein 4)
- JUN
- RBL2 (RB transcriptional corepressor like 2)
- SUB1
- NR4A3 (nuclear receptor subfamily 4 group A member 3)
- EP300 (E1A binding protein p300)
- TEAD3
- RBL1 (RB transcriptional corepressor like 1)
- EPAS1 (endothelial PAS domain protein 1)

Genes annotated directly: part of, IBA (40):
- ANHX (anomalous homeobox)
- ATF7IP2
- CREBBP (CREB binding protein)
- DACH2
- GPS2 (G protein pathway suppressor 2)
- HIF1A (hypoxia inducible factor 1 subunit alpha)
- HIF3A (hypoxia inducible factor 3 subunit alpha)
- JUNB
- JUND
- LOC706619 (transducin-like enhancer protein 4)
- MBTPS2
- MIDEAS (mitotic deacetylase associated SANT domain protein)
- NCOA6 (nuclear receptor coactivator 6)
- NFAT5 (nuclear factor of activated T cells 5)
- NFATC1 (nuclear factor of activated T cells 1)
- NFATC3 (nuclear factor of activated T cells 3)
- NR4A2 (nuclear receptor subfamily 4 group A member 2)
- PROP1 (PROP paired-like homeobox 1)
- PTOV1 (PTOV1 extended AT-hook containing adaptor protein)
- RCOR1 (REST corepressor 1)
- RCOR2 (REST corepressor 2)
- RCOR3 (REST corepressor 3)
- SIX2 (SIX homeobox 2)
- SIX3 (SIX homeobox 3)
- SIX4 (SIX homeobox 4)
- SIX5 (SIX homeobox 5)
- SIX6 (SIX homeobox 6)
- SKI (SKI proto-oncogene)
- SKIL (SKI like proto-oncogene)
- SKOR2 (SKI family transcriptional corepressor 2)
- TCF12
- TEAD1
- TLE1 (TLE family member 1, transcriptional corepressor)
- TLE2 (TLE family member 2, transcriptional corepressor)
- TLE3 (TLE family member 3, transcriptional corepressor)
- TLE6 (TLE family member 6, subcortical maternal complex member)
- TLE7 (TLE family member 7)
- TRERF1 (transcriptional regulating factor 1)
- ZFP42 (ZFP42 zinc finger protein)
- ZNF541 (zinc finger protein 541)

Genes annotated directly: part of, IEA; IBA (5):
- MED23 (mediator complex subunit 23)
- NFATC4 (nuclear factor of activated T cells 4)
- MED25 (mediator complex subunit 25)
- NR4A1 (nuclear receptor subfamily 4 group A member 1)
- TCF4

Further genes annotated to more specific terms (266):
A0A1D5Q9P6 A0A1D5RDF2 A0A5F8AK74 ADNP AK6 ANKHD1 ANKRD17 ANXA2 AR ARID4A ASCL1 ASCL2 ATF2 ATF3 ATF6 ATF6B ATF7 BACH1 BACH2 BATF BATF2 BATF3 BCL9 BCL9L BDP1
BIN1 BRF1 BRF2 CBFB CBX5 CCND1 CCNH CDK2AP1 CDK2AP2 CDK7 CDX2 CEBPA CEBPB CEBPD CEBPE CEBPG CHD3 CHD4 CHD5 CORO2A CREB3 CREBZF CREM CRY2 CTBP1
CTBP2 DBP DDIT3 DDX20 DEAF1 DEPDC1 DR1 DRAP1 ELANE ERCC2 ERCC3 ETV3 F7HPQ7 F7HPQ9 FOSL1 FOSL2 FOXO3 GATA4 GATAD2A GATAD2B GEMIN5 GFI1 GLI3 GMNN GTF2A1
GTF2A1L GTF2A2 GTF2B GTF2E1 GTF2E2 GTF2F2 GTF2H1 GTF2H2 GTF2H3 GTF2H4 GTF2H5 GTF3C1 GTF3C2 GTF3C3 GTF3C4 GTF3C5 GTF3C6 H1-0 HAND1 HDAC2 HDAC3 HDGF HDX HEY2 HIPK2
HLF HLTF HNRNPU HOXB9 HOXC9 HYAL2 IL37 ING2 INSM1 INSM2 IRF9 JAZF1 KAT2A KDM1A LIN37 LIN52 LIN54 LIN9 LMO4 LOC697938 MAF MAFF MAFG MAML1 MAX
MBD2 MBD3 MDM2 MDM4 MED1 MED10 MED14 MED15 MED16 MED17 MED18 MED21 MED26 MED28 MED29 MED30 MED31 MED4 MED6 MED8 MED9 MEN1 MIER1 MNAT1 MNT
MTA1 MTA3 MXD1 MXD3 MXI1 MYC MYCN MYF5 MYF6 MYOG NCOR1 NCOR2 NEUROD1 NFE2 NFE2L2 NFE2L3 NFIL3 NFYA NKX2-5 NONO NOTCH1 NR0B2 NR1H2 NR1H3 NR1H4
NR5A1 NR5A2 PASD1 PHF12 POU1F1 POU2AF1 POU2F1 POU2F2 POU3F4 POU4F1 POU5F1 POU6F1 POU6F2 PPARA PPARD PPARG PRDM10 PSPC1 PYGO1 PYGO2 RARB RBBP4 RBBP7 RBBP8 RELB
REST RFX5 RFXANK RFXAP RUNX1 RUNX2 RUNX3 RXRB RXRG SDR16C5 SFPQ SNAPC1 SNAPC2 SNAPC3 SNAPC4 SNAPC5 SP1 SP3 SPEN STAT1 STAT2 STAT4 STAT5A STAT5B STAT6
SUPT3H TADA3 TAF10 TAF11 TAF12 TAF13 TAF1A TAF1B TAF1C TAF1D TAF1L TAF2 TAF3 TAF5 TAF5L TAF6 TAF6L TAF7L TAF8 TAF9 TAF9B TBL1X TBL1XR1 TBL1Y TBP
TBPL1 TBX15 TCEA1 TCF15 TCF7 TCF7L1 TCF7L2 TFAP4 THRA THRB TRIM28 VDR WWOX XBP1 ZBTB16 ZNF350

GO term: transcription regulator complex
A protein complex that is capable of associating with DNA by direct binding, or via other DNA-binding proteins or complexes, and regulating transcription.
Identifier: GO:0005667
Parent terms: is a protein-containing complex
Child terms with annotated genes: RNA polymerase I transcription regulator complex (5); NuRD complex (17); transcription repressor complex (80); snRNA-activating protein complex (5); RNA polymerase II transcription regulator complex (250); RNA polymerase III transcription regulator complex (10); CHOP-ATF3 complex (2)
